# Graves Ophthalmopathy

Organism: Homo sapiens
Source: Enrichr library Elsevier Pathway Collection
Set type: genes taking part in a curated pathway
Resource: http://www.transgene.ru/disease-pathways/

Genes (43):
- AKT1 (AKT serine/threonine kinase 1)
- BRAF (B-Raf proto-oncogene, serine/threonine kinase)
- CCL5 (C-C motif chemokine ligand 5)
- CD40 (CD40 molecule)
- CD40LG (CD40 ligand)
- CEBPA (CCAAT enhancer binding protein alpha)
- CEBPB (CCAAT enhancer binding protein beta)
- CEBPD (CCAAT enhancer binding protein delta)
- CREB1 (cAMP responsive element binding protein 1)
- ERBB2 (erb-b2 receptor tyrosine kinase 2)
- GABPA (GA binding protein transcription factor subunit alpha)
- GNAQ (G protein subunit alpha q)
- GNAS (GNAS complex locus)
- HAS1 (hyaluronan synthase 1)
- HAS2 (hyaluronan synthase 2)
- HSD11B1 (hydroxysteroid 11-beta dehydrogenase 1)
- ICAM1 (intercellular adhesion molecule 1)
- IFNG (interferon gamma)
- IGF1 (insulin like growth factor 1)
- IGF1R (insulin like growth factor 1 receptor)
- IL16 (interleukin 16)
- IL1A (interleukin 1 alpha)
- IL1B (interleukin 1 beta)
- IL4 (interleukin 4)
- IL6 (interleukin 6)
- IL6R (interleukin 6 receptor)
- IL6ST (interleukin 6 cytokine family signal transducer)
- IRS1 (insulin receptor substrate 1)
- ITGAL (integrin subunit alpha L)
- ITGAM (integrin subunit alpha M)
- JAK1 (Janus kinase 1)
- JAK2 (Janus kinase 2)
- MAP2K1 (mitogen-activated protein kinase kinase 1)
- MAPK1 (mitogen-activated protein kinase 1)
- PDPK1 (3-phosphoinositide dependent protein kinase 1)
- PLCB1 (phospholipase C beta 1)
- PPARA (peroxisome proliferator activated receptor alpha)
- RAP1A (RAP1A, member of RAS oncogene family)
- STAT3 (signal transducer and activator of transcription 3)
- TFAP2A (transcription factor AP-2 alpha)
- TGFB1 (transforming growth factor beta 1)
- THY1 (Thy-1 cell surface antigen)
- TSHR (thyroid stimulating hormone receptor)
